# renal dysplasia, cystic, susceptibility to

Organism: Homo sapiens
Source: GenCC gene-disease validity submissions

Genes (1):
- BICC1 (BicC family RNA binding protein 1): limited (autosomal dominant, Ambry Genetics); limited (unknown, Labcorp Genetics (formerly Invitae)) PMID:248690 PMID:251232; moderate (autosomal dominant, Broad Center for Mendelian Genomics) PMID:21922595; moderate (autosomal dominant, ClinGen) PMID:12682776 PMID:20215348

Identifier: MONDO:0011037
